Disease: Meckel-Gruber syndrome
Species: Homo sapiens
Database: DisGeNET, curated associations
UMLS: C0265215
Class: Disease or Syndrome

Associated genes (15):
- TMEM67 (transmembrane protein 67): score 0.63; ORPHANET; 3 papers
- CEP290 (centrosomal protein 290): score 0.44; ORPHANET; 3 papers
- MKS1 (MKS transition zone complex subunit 1): score 0.43; ORPHANET; 3 papers
- CC2D2A (coiled-coil and C2 domain containing 2A): score 0.43; ORPHANET; 2 papers
- RPGRIP1L (RPGRIP1 like): score 0.42; ORPHANET; 2 papers
- TMEM231 (transmembrane protein 231): score 0.42; ORPHANET; 1 papers
- B9D1 (B9 domain containing 1): score 0.41; ORPHANET; 1 papers
- TCTN2 (tectonic family member 2): score 0.41; ORPHANET; 1 papers
- CSPP1 (centrosome and spindle pole associated protein 1): score 0.40; ORPHANET; 0 papers
- WDPCP (WD repeat containing planar cell polarity effector): score 0.30; ORPHANET; 1 papers
- TMEM216 (transmembrane protein 216): score 0.30; ORPHANET; 2 papers
- CEP55 (centrosomal protein 55): score 0.30; ORPHANET; 1 papers
- RPGRIP1 (RPGR interacting protein 1): score 0.30; ORPHANET; 0 papers
- B9D2 (B9 domain containing 2): score 0.30; ORPHANET; 1 papers
- TMEM107 (transmembrane protein 107): score 0.30; ORPHANET; 1 papers
